Organism: Homo sapiens
Source: Harmonizome dataset COMPARTMENTS Curated Protein Localization Evidence Scores
Set type: cellular component
Association: protein-cellular component associations by integrating evidence from manual literature curation
Measurement: association by literature curation

Genes (9):
PRKACA, PRKACB, PRKAR1B, AKAP4, PRKAR2A, PRKAR2B, RAPGEF3, RAPGEF4, PRKAR1A

Gene list: camp-dependent protein kinase complex
An enzyme complex, composed of regulatory and catalytic subunits, that catalyzes protein phosphorylation. Inactive forms of the enzyme have two regulatory chains and two catalytic chains; activation by cAMP produces two active catalytic monomers and a regulatory dimer. (Gene Ontology, GO_0005952)
